common atrial chamber right part
Mus musculus, Alliance of Genome Resources curated wild-type expression

Identifier: EMAPA:16820
Parent terms: part of common atrial chamber
Child terms with annotated genes: common atrial chamber right part endocardial lining (2); common atrial chamber right part cardiac muscle (4); right auricular region (2); common atrial chamber right part valve (4)
Aspect: anatomical structure

Genes expressed here (8):
- Actc1 (actin, alpha, cardiac muscle 1): (TS16, RNA in situ) PMID:3075543
- Gja5 (gap junction protein, alpha 5): (TS17, RNA in situ) PMID:19166829
- Hcn4 (hyperpolarization-activated, cyclic nucleotide-gated K+ 4): (TS16, RNA in situ) PMID:14643687
- Kcne1 (potassium voltage-gated channel, Isk-related subfamily, member 1): (TS17, knock-in reporter) PMID:12741710
- Mtus2 (microtubule associated tumor suppressor candidate 2): (TS17, RNA in situ) PMID:19806667
- Nppa (natriuretic peptide type A): (TS17, RNA in situ) PMID:19166829
- Robo2 (roundabout guidance receptor 2): (TS17, RNA in situ) PMID:20941780
- Tbx20 (T-box 20): (TS17, RNA in situ) PMID:10940636

Further genes annotated to more specific terms (10):
- Armh4 (armadillo-like helical domain containing 4)
- Cybb (cytochrome b-245, beta polypeptide)
- Foxc1 (forkhead box C1)
- Foxc2 (forkhead box C2)
- Nkx2-5 (NK2 homeobox 5)
- Shox2 (SHOX homeobox 2)
- Smpx (small muscle protein, X-linked)
- Tbx3 (T-box 3)
- Tll1 (tolloid-like)
- Tmsb4x (thymosin, beta 4, X chromosome)
